# Beige Adipogenic Precursor cell:Adipose Tissue

Organism: Homo sapiens
Source: Enrichr library CellMarker Augmented 2021
Set type: marker genes of a cell type
Resource: http://biocc.hrbmu.edu.cn/CellMarker/

Genes (100):
DPT, CDON, POPDC1, AGTR1, ZFHX4, IGFBP5, PTGIS, FAM13C, FBN1, NFASC, DDR2, FIBIN, VSTM4, DCLK1, RBMS3, PRKG1, NID2, CXCL12, IL17RD, ITGA8, IGDCC4, COLEC12, LRCH2, FBXL7, PRRX1,
CEP112, GUCY1A2, MEDAG, MEOX2, GAS1, FGF10, SULF1, GALNT16, PAX3, PCDH18, HSPB6, SLIT2, CASQ2, COL6A1, RNF150, PABPC5, PRKD1, SLIT3, PTPRG, COL14A1, ASPN, JAM2, RUNX1T1, FLNC, GLI2,
PCDH19, NOVA1, MAB21L1, LMOD1, EBF3, ZNF423, DOK5, ANGPTL2, ID4, NOTCH3, COL1A1, POSTN, SVEP1, CDO1, COL1A2, TMEM47, HMCN1, SFRP4, EBF2, TMEM100, EN1, PDZRN3, PDGFRA, CACNA2D1, EDNRA,
DCN, ISLR, EML1, CHRDL1, EGFLAM, KCNJ8, MAP1B, SGCG, TBX15, BOC, NDNF, MYOC, COL3A1, ADAMTSL1, GFRA1, FAT4, EPHA3, ANK2, ENAH, FNDC1, ADAMTS2, PYGO1, PDLIM3, SIM1, LAMA4
